Organism: Mus musculus (genes given as human orthologs)
Source: Harmonizome dataset ENCODE Histone Modification Site Profiles
Set type: histone modification site profile
Association: gene-histone modification site profile associations by modification of histone near gene in cell line
Measurement: histone DNA-binding by ChIP-seq

Genes (2166):
AKAP8L, ARF1, AIFM3, ADAMTS4, ACOT13, ALDH1L1, ARL2BP, DCPH1, ATXN1, CD300C, ARRB2, BANP, AKAP6, CDK2AP2, B4GALNT4, CCDC127, CCDC159, CFAP418, CD22, CCNA2, ALG13, BMPR2, CACNA1G, CALD1, C5orf22,
ARHGAP21, CCL26, ABHD14A, CCNF, BCDIN3D, ATXN7L1, AGAP3, CDS2, AKIRIN1, CDH1, CCDC34, CCDC148, ASB7, CD160, ASGR1, ATL2, ABCA8, CDHR1, ANXA6, CD37, CECR2, ATP9B, TOP6BL, BCL9, ARGLU1,
ABCB6, BORCS7, CCAR2, ASGR2, CEP152, ASXL1, AMPH, CCDC51, AAMP, BMF, CADPS2, ADAMTS5, COA8, CFAP276, NCBP3, CCER1, TRMO, C1orf198, ACY1, CEP126, ASIC4, CBX8, ARAP1, CALHM2, ANKRD29,
CDC14B, ACP6, ANO8, CABP1, ASPG, ALOX5AP, CAPRIN2, AANAT, BRI3BP, BIRC2, AMER1, ALDH3B2, ATP6V1G2, ARL4D, CFAP20, CBR1, CASP9, CFC1, CAPN5, BSCL2, CCDC87, ANK1, AP3M1, FAAP100, BARHL2,
BAG5, ARMC3, CEP120, CCDC50, ASPHD2, CACNB3, CEP162, CASP3, C15orf40, BCAT1, ARHGAP26, CEP70, ANO9, AP3M2, ACSS3, ABHD1, ALOX5, ARMCX2, ARFGEF1, ARHGAP10, CA9, BCL6, DMAC2L, ARHGEF7, ABCB1,
C2orf76, C10orf88, BZW1, ARF4, ADAM9, CCDC30, ACADSB, TEKTL1, APLF, C19orf47, ALPK1, ANAPC15, CA14, BACE1, ACTMAP, ARHGEF4, CCDC116, AKAP11, CCDC85B, CD2AP, CD99L2, AXIN1, ATP5MF, ANKRD34B, CDK5R1,
BNC1, CCS, CEP95, NAXE, AVEN, GET3, CCDC42, ALG14, BTK, ADH4, C16orf86, TMEM121B, CFAP65, ASB2, DNAAF19, CDK9, CCDC85A, CALCB, C9orf78, TMEM250, BRD9, AJUBA, PALM2AKAP2, ANKRD33B, CBLN2,
ACOXL, ADH1A, CFAP77, C12orf43, C16orf54, CEP57L1, CCDC97, C3orf38, ATP10D, ABCB4, AGPAT2, ADORA1, BRD4, ABHD17B, CBFA2T3, CIMAP2, AP4M1, ARPC1A, ADCY2, CAMK1, ACOT8, CHCHD5, CH25H, BPGM, BTD,
CASP7, SHFL, C1orf50, ATP6V1F, ARRDC2, CEBPG, CDC26, RLIG1, ALG8, ADGRA3, CARD19, BAZ2B, ANKS6, BET1, CASP8, CDK16, ANKRD24, CELSR1, CD177, ADPRM, ARRDC4, AGO4, ABCG8, AGPS, CDC42EP1,
CA6, ANKRD46, ANGPT2, CDR2, BAZ1A, CD47, CCSAP, ACTR3, BASP1, ATP5MC3, BCAM, ADAMTS3, AP2A2, C2orf69, BTN2A2, SPINDOC, PAXX, APOLD1, CCDC85C, BHLHA9, B9D1, CACNG4, ABI2, ANXA2, CDKL1,
BCAR1, ATP8B3, C1orf159, DEPP1, ADGRB2, ATXN7L3, ACTN1, ARL6IP1, ATP2A1, BTBD17, B4GALNT3, C12orf57, AKAP9, CBLC, BOK, AMH, CAV1, CBARP, ARHGDIB, CHAT, ARHGAP8, ABCB8, CCNJL, CCDC12, ACSF3,
TMEM266, ACP5, C11orf71, ANKRD35, ALOX15, TERB2, CDCA2, AARS1, BRF1, CCNO, FERRY3, ABHD13, ACADS, CAB39, ATP6V0D1, BTBD1, BLOC1S4, BTBD3, BOC, CDCP1, AGK, B9D2, ARHGEF16, ADAMTS13, CAPZA1,
CDH3, CARNMT1, ABCC6, ACSL6, ADAMTS18, C3orf80, B3GNT4, CDC37, ALKBH4, ANXA7, BARD1, C1QBP, C2CD4A, CBR4, ACAT2, APBB2, ARHGEF3, APOA5, CAND1, ALDH5A1, ADAMTS17, CEP128, CERS2, CD63, C1orf216,
AMER3, VSIR, ANXA4, APOF, AIMP2, CD48, CDC37L1, CCL17, ACOX1, CCDC63, INTS13, B4GALT7, CEBPE, APPBP2, ADH5, CALY, ARMC1, CCT6B, APH1B, CAMK2D, CALCRL, ARC, CD72, CELSR3, GPAT4,
AASDHPPT, CD320, ATP5MC1, ADGRL1, SPOUT1, BBS10, AP5Z1, APC2, BTC, ABCD1, ACYP1, CCDC167, ACP3, ABCB10, AMPD2, C4orf36, BTBD9, BCAT2, BZW2, ALKBH8, CAPN2, AKNAD1, HPF1, ADCY3, ADM,
CDC42EP5, B3GAT2, BNIP1, CASP12, AP1B1, AEBP2, CDO1, ARFGEF3, ADAM1B, CCDC183, CCDC71L, ASB1, ANKRD28, ATP5F1D, ADGRB3, ACTR2, ACLY, CD164L2, ANXA13, ALG9, BAX, ADRA1D, CDCA8, ACOT12, CC2D1A,
ATF5, ATP6V1B2, C7orf25, CBLN3, APBA1, ADORA2B, CDC25C, ABHD11, CFLAR, CASP1, CCT7, ATP2B3, AMD1P2, ATP6V0E1, ANGPTL6, AS3MT, ANKRD16, ABCA4, ALDH1B1, ASB13, CEP170, BBS12, C8orf76, CCNY, APMAP,
ASB6, ASB10, CDH5, CD2, BAG6, ABL2, CEP19, ATXN2, CD14, AIMP1, AJM1, ATP5F1E, AMER2, ADAM22, ABCC4, CDKL2, ARHGEF39, CDH4, ARRDC1, CGN, ALG1, BID, CDADC1, AMIGO3, CBS,
FSAF1, ALX1, CEP57, BIVM, ATRX, CCDC134, APBB3, CAMKK2, CDC5L, ANKRD6, CAND2, ACTR1A, ATOH1, ACAD11, TEDC2, ATP6V1E1, CACUL1, B4GALT4, APOA1, CDC42SE1, ARL1, BAG2, ASAH2, C19orf38, ASCL1,
AGA, C1GALT1C1, ACOX3, ANKRD45, ARHGEF5, AHSA1, CDC23, CDK20, C2CD4B, CCL2, ABCA2, AIG1, BATF2, AGBL3, CPAP, ADRB2, CERK, CA7, AMPD3, B3GAT3, CALCOCO1, BOD1L1, ACBD7, CDK5R2, CACNA1S,
APBA3, ASCC2, BCS1L, ASTE1, ATG14, ACVR1C, ANKRD17, ACER1, AKAIN1, AKR1A1, APOM, ALK, AIF1L, ANKRD39, ALPL, CCDC160, ANKRD13C, CDH20, FAM241B, CGGBP1, CCR10, CCR1, ASCC1, ATG16L2, CCDC86,
ACOT4, CCDC24, ACTRT3, CAMKV, ARID3A, CDT1, ATXN2L, CAAP1, ANKS1A, CAPG, ALG6, BMPER, CHAF1B, CHAD, ANXA5, ADHFE1, ATF6, ALG12, ARMH3, BDH1, CELSR2, BNIP3, MOSMO, BUB1B, ATP6V1G1,
BRINP3, AKR7A2, AGBL5, CDC25A, BIN1, ATG4B, BRD7, CCDC61, CEP85, CBX2, ATP6V1A, ACTL10, ALCAM, CES2, CERKL, BST1, CFAP97, ACSL3, ABL1, ANKS1B, ACVR1, BMP2K, ASTL, CCP110, CCDC157,
ABAT, ARHGAP18, CDC25B, KASH5, MYG1, CEBPZ, FYB2, BHLHE41, RMC1, AGR2, ACER2, AGMO, ALPK3, BACH1, CFAP36, CD276, ACKR3, ARMC5, ODAD3, BOP1, C2orf72, CAPN13, C8orf82, AP5M1, ATP6V0E2,
AAK1, ACTR8, ARMC10, CEP41, CDKN2A, AP3B2, ANGPTL1, AGER, ABHD10, ATP2A2, C1QTNF4, BCL3, ANKMY2, C1orf210, AP4S1, ALAS1, C18ORF21, BAP1, C20orf96, CADM2, ADNP2, ADAP2, CDKN3, BICC1, C12orf42,
CCK, CDC42BPB, ARCN1, C17orf100, ARHGAP35, ATF7, BNIP2, CAMK4, LTAP1, AIM2, CCKBR, ARHGEF10L, BOLL, CASZ1, ASAP1, AGR3, ARID3B, CABP4, ACTN2, CASQ1, CCDC198, MTRFR, CFAP52, CEP112, CERS6,
BRK1, CARS2, REX1BD, ABCA1, ACSL1, ATF1, ADO, ATP13A2, APOH, ALG3, ANKRD53, CCDC120, MAIP1, CCR9, BCL7A, ALS2, ADGRG6, B3GNT5, ADAD2, ADSS2, CAMK2B, CBLB, APPL2, CCNT2, CCDC177,
ARHGAP15, CEP250, C8orf33, CCDC142, ADCYAP1R1, ACHE, BAZ2A, CALU, AHCY, ATR, AGTRAP, AGT, MAB21L4, AK3, ADAM15, CASP14, ADAM3A, ANKRD60, ATMIN, CHAC2, CASS4, CACNA2D3, CFAP263, AUH, ALDOA,
CAMKK1, ATAD5, CAT, ARSI, ACVR2B, CDHR3, BBS7, ADORA3, C16orf46, BHMT2, CCNYL1, CCNE2, BOLA1, FNDC11, CEP350, ARL13B, ODR4, ANGPT4, BUB1, ARHGAP1, NKAPD1, CDHR5, ANKLE1, VPS35L, CDC45,
ARHGEF10, AVPR1A, MIX23, ATPAF2, CANX, ADAMTSL3, ARHGAP30, CFAP300, CAMLG, CCDC171, BCL7C, AP5B1, AP3S2, ATG12, ARL6IP6, ADAMTS10, AKIRIN2, C1QL3, AURKB, B4GALNT1, BNC2, CCDC112, ATP1B3, BRF2, C9orf72,
CD40, CENPP, ACOT2, BMI1, MRNIP, C18orf32, C6orf89, ANKRD22, ADGRG2, ADCY4, B3GNT9, ABHD17A, CBX7, CDH6, CDKL5, BAIAP2, C1orf52, ABCC8, ART1, CETN2, CALB1, ALG2, ADGRG7, BTAF1, ALDH9A1,
AQP5, BRAF, CALML4, B4GALNT2, ATAT1, CDK1, CBX1, CFAP69, CCDC28A, CACNA2D1, CDSN, CAPN10, ATP6V1B1, C2orf81, ADD1, ADAMTS8, CCIN, ARPC5, ALG5, BAMBI, ALKBH2, BAG3, CBFA2T2, ADCK5, CDNF,
C6orf62, BCO1, B3GNT1, AK7, BATF3, AQP8, ABHD3, DMAC2, BRD3, AKAP13, BICDL2, ABHD15, ADD3, ARL5B, CEP164, AP2B1, CASKIN1, ABLIM3, ARPC1B, BICD1, ADA, CCDC33, KICS2, C3, ARHGEF17,
AHDC1, ATP13A1, COXFA4L3, BET1L, ARHGDIA, ANO6, CEP104, C1D, ATP2B1, C8orf58, CCDC80, BCL2L12, C3orf70, ATAD2B, BAALC, BANF1, ANAPC7, BTG1, ALMS1, BLOC1S1, C17orf78, C4orf46, CACNB1, AP3D1, BACE2,
ARF5, AIFM1, BRSK1, BCAP31, AP1AR, AMN1, CEP85L, SPMIP4, AGXT2, CCNE1, CAMK2N2, ACAT1, AR, BAIAP3, ALDH18A1, ARHGAP39, ALDOC, POPDC1, CCDC137, CALM1, CCDC3, AMIGO2, ATAD2, CASD1, ATP2C1,
CALCA, AKR1B1, CENPW, ATP6V1H, CFAP298, ARL8A, APOA2, AKAP7, ATP8B1, ATP13A3, CD274, APH1A, ARAP3, INTS15, ASPRV1, ATP5IF1, C2orf68, C2CD2, ARHGEF26, BEAN1, CHLSN, CCDC124, NAXD, LIAT1, CABIN1,
C2CD4D, B2M, AURKAIP1, DNAI7, CD68, BCL2L13, FAAP24, ADAMTS20, ABCG4, A1CF, CFAP53, ANKRD55, BMERB1, CCDC107, CFAP74, ARL14, ARHGAP29, AP3B1, CFAP43, CELF4, C1QTNF2, ADAT2, BHLHA15, SGF29, CDPF1,
ARMCX3, ACBD3, CCNJ, BRPF3, ADRA2B, C21orf91, CDC123, C3orf18, CENPA, ATP1A1, ANGPT1, SHLD1, B4GALT1, CFAP184, C8orf48, ZSWIM9, AP1M1, ANTXR1, AKAP8, ATG2B, ASCL5, IL40, ADAM12, ATP9A, ADCY7,
BRD8, CAP2, C9orf43, ATF7IP2, ATL1, CYBC1, CCDC32, ANKS3, CDKN1B, CACYBP, CACNA1B, AGL, CAMK2G, CFAP58, ATP2A3, CYREN, YJU2, ADM2, ATXN7, CDH2, ZNG1A, AFF4, ADAMTS1, CDC42EP3, CARHSP1,
CENPO, ANKRD37, B3GLCT, BCKDK, CC2D1B, RUSF1, COQ8A, C2CD2L, CCSER1, ADCY5, ACTR3B, CHCHD10, ADAMTS6, ATL3, B4GALT5, BRD2, ACP2, BEND7, CEPT1, ABHD12, CCDC13, CCDC83, CSTPP1, CIMIP5, A4GALT,
AUP1, BMP3, CCR6, ARSB, ARHGEF25, AGPAT1, ABCA7, ARIH1, ATP5PF, C11orf24, ASPDH, C3orf52, WDCP, ARK2N, CCDC43, CAST, ARFIP1, ADCK2, ATG101, CGREF1, BLM, CCDC69, RAB5IF, CCDC68, APBA2,
ARSG, BCL2L11, CADM3, AGO2, CFAP206, AP1M2, BTNL2, CD86, BACC1, CAPNS1, BFSP1, CDK17, CDYL2, ABLIM2, CACNA1I, CARD9, B3GNT8, BLOC1S6, CCND3, ANAPC16, MPIG6B, PHAF1, AGGF1, MTNAP1, CCNL1,
ACTG1, CCDC110, CADPS, CCDC180, CDCA5, CCDC90B, AGMAT, ARHGAP25, PRXL2C, ALKBH1, CA13, CENPF, BKGD, ADPGK, ARID4B, BRCA2, BDKRB2, AQR, BCAN, ANAPC10, YJU2B, AMIGO1, CEP83, ACVR2A, ADRA2A,
AVIL, CELF5, AKTIP, ADAMTS16, ABTB3, CCNC, AKT1S1, CDK4, CHAF1A, MICOS13, C15orf61, APOBEC3B, ACVRL1, CALM2, ANAPC1, TSPOAP1, C11orf58, CCZ1, CCT5, CDX1, CCNK, AVPI1, BAAT, AP1S1, ANP32E,
ADGRG1, CGRRF1, ARG1, CACNB2, C17orf58, CACNB4, ATPAF1, C2CD5, SLF1, BMP1, ANKRD34A, ARMC12, ANAPC5, ADGRG5, CD302, CD52, ARMC9, CFAP95, CBX5, VMA22, ARL10, ANGPTL2, CDK18, AP4E1, POLR1G,
ARV1, CASP6, C9orf152, C2orf42, CCDC57, BARX1, BORA, AKR1E2, CCDC91, ARHGEF9, ASPH, BPTF, C11orf68, BRSK2, BIN2, BTRC, NDUFAF8, ATG10, AK1, CCDC106, KYAT3, ALOX12P2, LMTK1, CHCHD4, ARL14EPL,
ADPRHL1, ACP1, BCAS2, ARTN, C10orf53, AKNA, BAK1, CEP131, INSYN1, ACOT9, AAGAB, CCDC18, ARL15, CDHR2, CCT6A, ADSL, BFAR, BAG1, CFAP68, CACFD1, ATP5ME, AEBP1, ADAD1, CA8, PRMT2IP,
MCUB, ANKH, C20orf173, CCM2, CCNH, ATP12A, CENATAC, CDKN1C, CAPN8, ARL5C, CCSER2, ACSM5, ANKS4B, SAMTOR, BTBD19, CBX4, ARL6IP4, BNIP5, APOO, HDIP1, ALDH3B1, ANO7, ACTA1, B4GALT3, CFAP126,
CA5B, ATP5MJ, ASNS, ABTB2, QTGAL, AKAP12, ARHGAP44, CCR4, CCL20, ARVCF, FIMP1, CLMB, ATP2C2, AFG3L2, ACADVL, ARF6, ARHGAP31, ADCY9, CD46, BMS1, CALR3, CA5A, ARHGAP6, ADCY1, ASB15,
CCNT1, AQP4, UQCC6, CDK5, ANKRD23, ASCL4, APOC1, CEP63, ADAMTSL2, ARID5A, C2CD4C, ANKRD27, AHRR, EMSY, ATXN7L2, ACSS2, CEBPA, SPACA9, C16orf90, ATG4C, ARMH1, ARFIP2, ADRB1, ARHGEF28, ILRUN,
HROB, BIK, ALDH1A2, ASB11, ATP6V1E2, CCND2, CCDC190, ACIN1, ANAPC11, ACOT11, BRME1, CENPL, B3GALNT1, CCND1, APEX1, CCAR1, CCNB2, CD80, ATG13, ARHGEF19, ARL3, ABCC2, CFAP119, ABCD3, ACSL5,
ADRM1, ARHGAP23, C1QTNF3, AEN, ATP6V1C1, CDC42BPG, ATF7IP, ACO2, BLNK, CCDC150, ATOH7, ACTR10, CEP55, BBX, CEND1, ANK3, CDK12, APCDD1, CFAP44, CCT4, FAM174C, ARAF, CDC34, BPI, AMACR,
CENPC, BRIX1, AASDH, CDK19, ATP11C, AFF1, BMAL1, BBIP1, ADK, PGCKA1, BNIP3L, CCDC146, CDIP1, BLOC1S3, ATP5MC2, BLMH, ABHD6, C6orf136, BICDL1, C14orf93, AMDHD1, C6orf141, CAV2, BTG2, CBX6,
ARL4C, C5orf63, AACS, C5orf47, BMP7, AGPAT5, CALR, BBS9, CD1D, ARMC2, TWNK, ADRB3, C1QTNF1, CD3E, BIN3, CCDC60, ADAR, ABCA5, ARL4A, C8G, ATAD1, CD34, ARHGAP24, GON7, CFAP100,
ATG2A, ALKBH6, CDK7, BECN1, CBLL1, C1QL1, AMN, HOATZ, CDC20, C19orf12, CHCHD3, TERB1, ADGRA2, CAP1, CAMK2N1, CASKIN2, ANAPC13, CCDC78, ABCF2, ATE1, CCDC184, ANKFY1, ARHGEF12, BMP6, MTRES1,
CD81, ARG2, CA11, C8orf88, AIP, ATXN1L, CD28, C9orf40, CAB39L, APRT, ANKRA2, ATP10B, ACADL, CBL, C19orf25, ACAD10, CC2D2A, CABCOCO1, ABHD5, ASS1, BMP8A, AKIP1, CES1, ABCC5, APTX,
CD83, CCDC62, ADIPOR2, ACOT7, ADAMTS15, AFAP1, AP1S3, CDC40, BRMS1, BCL7B, ABCC1, ABHD16A, AP2A1, CEACAM20, ASPA, ARHGEF38, CENPT, AP5S1, BTF3L4, B3GNT2, ABTB1, AAR2, ASIC1, CEP192, BEND4,
ALYREF, ADAMTSL5, ARRB1, B4GALT2, ARNT2, INAVA, ATP6V0A2, AHCYL1, BCL6B, AP1S2, ALX3, ABI3, CHCHD1, C5orf24, CIROZ, ANTXR2, HIKESHI, ATP6AP1, CDH13, C11orf91, ALDH3A2, ATG3, ATP6V0C, CCDC77, CES3,
ARRDC3, BIRC3, ARX, CENPM, CARD14, ABT1, BIRC5, CA3, AP3S1, BCLAF1, ANKRD11, ALDH6A1, ANGPTL8, C2CD3, ARFGAP3, AIFM2, CELF3, CCDC102A, CD244, CEMIP, CDC42BPA, CARD11, ASAP3, B3GALT4, ADARB1,
ATF6B, CZIB, FAM241A, ANKLE2, CETN3, AURKA, GRK3, BLOC1S2, CAMTA2, ABCG5, ADNP, ARFGAP1, ANAPC2, CHAMP1, ABCC10, ARHGAP11A, AXL, BPHL, ANKRD52, C17orf107, CERS4, ADCY8, CEP295NL, CFL1, ANKRD63,
CCDC181, ANPEP, C1orf74, BCR, AMDHD2, C5orf15, CDC27, ADCK1, ASAH1, C1orf35, CDC42SE2, ARHGAP19, CDA, AP4B1, DEUP1, ARMC6, CHAC1, ANKEF1, CACNA1C, COQ8B, GRK2, CCDC59, CDR2L, ANKRD66, C7orf57,
DIPK2A, AMMECR1L, ARHGEF18, ACBD4, CEP76, ADISSP, BDP1, ASXL2, C6orf15, AADACL4, AMOTL1, ADAT3, C9, CA12, ARHGAP20, EPOP, ANKZF1, RIMOC1, ADSS1, CCDC93, C1QL4, ATF2, ADAMTS7, ACAP3, ACSM3,
BORCS6, CD109, WASHC3, NOPCHAP1, BUD31, AJAP1, ATP11A, CASP4, AGFG1, RIOX1, TMEM268, AIRN, BCHE, AAAS, ARL2, ARHGAP12, C4orf33, C1orf54, ALOXE3, CAMKMT, ANKRD40, B3GNT7, C11orf16, BSPRY, ADRA1A,
CA2, APPL1, ARSK, DNAAF9, ACOX2, ATG4D, CACHD1, AKAP1, CAPZB, ALOX15B, APBB1IP, BAG4, ABHD17C, BTBD6, ASIC3, GPRASP3, ATXN10, ANXA8, BST2, CABLES2, BLVRA, ARL14EP, ANO1, AKT1, ANO10,
CEP295, CCNDBP1, BCORL1, CENPK, ACER3, CHCHD2, ADAM8, CEP78, ALX4, ARHGAP42, ARHGDIG, ANKRD10, CACTIN, ABCA3, ALDH16A1, ABCD4, CD93, CD59, ACADM, CD79B, CFB, SPRING1, ALG10B, BAD, BRCA1,
ATP5PD, AMBRA1, ATG9B, ARL6IP5, CDK14, CDV3, ADAP1, ATIC, ANP32B, CRYBG1, ASCC3, CATSPER2, DGLUCY, ALDH1A3, ALPG, TEKTIP1, CASP8AP2, BCAR3, AHSA2P, ART5, CD2BP2, SPMIP3, CENPS, ABHD16B, CCDC158,
ARSJ, ARSA, AGTR1, ARPC3, ADPRS, ASF1B, APEH, ATG9A, ALPI, APLP2, CELA1, ALKBH7, CACNA1H, CCDC71, ASXL3, BEGAIN, APOC2, ACCS, APLNR, CDCA3, CADM1, BRWD1, CCDC122, BTBD7, ATRAID,
CAMSAP1, ATP5F1C, CARTPT, CCDC186, ANKRD13D, ART4, TRIR, AHR, CDK2, CELF6, ARMCX6, BEND3, MACIR, CATSPERD, BARX2, CD300LF, ATRIP, CD248, BRINP2, CEACAM18, ANLN, AMOT, BCL2L15, ARHGAP28, C18orf54,
APOE, ANKIB1, CD96, CABYR, CLBA1, CD6, BMP2, CDIPT, ASL, JAML, ARMC7, ADGB, ALDH2, ALKBH3, AIRIM, QNG1, BSN, APOBR, ARL6, CD24, AK2, C11orf42, CDC42, AHNAK, ADGRE5,
CCDC38, BBS2, CCRL2, CFAP20DC, ATP8A2, BCCIP, ACAA2, CDK5RAP3, BOLA3, BBS1, BEND5, CCNL2, APP, CCDC92, ACKR2, ARPC4, CFAP299, CCDC25, ACRBP, ADAM11, CCNA1, ACD, ADAM33, CCDC88B, ARFRP1,
METTL26, AIRE, AKR1B10, TEDC1, C11orf86, CBLN1, GOLM2, ADGRV1, ADGRD1, BAHCC1, CCDC9, BABAM2, CCBE1, AMZ2, ARHGAP17, BEND6, C22orf23, AKAP10, CAPN1, C15orf62, AGBL2, ABCF3, BCL9L, ADTRP, FAAP20,
ARMH4, CCDC88A, ACTN3, CAMSAP3, ARIH2, CCDC9B, ATP10A, ATCAY, C11orf96, ASPHD1, ANKRD2, AREG, ATRN, ARMCX4, BTBD8, CDS1, CCDC74A, ALOX12, CCL4, CDC42EP4, ANGPTL4, ACE2, CACNG6, ATP6V0A1, ACOT6,
SPEM2, ATG16L1, ALDH4A1, CEP68, CDKN2AIP, CCDC66, C1GALT1, C12orf60, AREL1, RMP64, CASP2, AGAP1, ALDH1L2, ABHD14B, ARHGAP33, CDCA7, ARAP2, BHMT, ABHD4, ATAD3A, ARID3C, ASPSCR1, CFAP45, ADPRH, AZIN2,
CENPV, ATP4A, ACO1, ATOX1, C6orf47, CACNA1A, CFAP57, C2orf80, ACTR1B, ANKMY1, BAHD1, ANXA3, CDC42EP2, B3GNT3, ADAM24P, BCAS1, ARMCX1, CDK10, ADD2, ACVR1B, CDH22, CACNA2D2, CCNG1, CDC6, UQCC4,
CDH15, CCDC22, C1QTNF6, C10orf71, CARM1, AQP11, CARD10, AGTPBP1, BAIAP2L1, CD82, ANAPC4, BICD2, CFAP96, C11orf52, BBS5, CAPZA2, CCDC8, ATP5F1A, ANXA11, ATOH8, ACTR6, C19orf81, CENPH, C1orf115, CCT8,
C12orf56, CCL25, BABAM1, APOL6, AGFG2, ADAMTS14, CCDC89, ATM, AFAP1L2, B3GALNT2, AMFR, AAMDC, ASF1A, ABHD8, AGPAT4, ANG, CEP290, C6orf118, ANO5, CARD6, AGRN, AGPAT3, CDK2AP1, CAPSL, BAZ1B,
CCDC125, C2, BTBD2, CASC3, ARHGAP9, ASB4, BRIP1, AHCTF1, CDIN1, CCDC174, MISO1, CDCA7L, ARFGEF2, C1orf174, CD9, CELF1, CENPE, ANKRD13B, ARHGEF37, CDK8, ATG5, ATP6V0A4, ADGRF1, CBR3, CARS1,
BTBD18, ASH2L, CBY1, APOL2, C1orf21, AMBP, PGGHG, ANKRD44, BAIAP2L2, CCT3, AP2S1, C1orf116, BLZF1, ALDH7A1, C1RL, CFAP70, BBLN, CDC16, VPS50, BRMS1L, CERS5, BCL11A, CCHCR1, ATF4, AKAP5,
FIRRM, ART3, C16orf89, APBB1, ADGRB1, CEBPB, ACAD9, CAMK1D, ABCF1, APOC4, CCDC39, CERCAM, ATP6V1D, ARHGAP4, CFI, CALML3, CDKN2B, BOD1, ADI1, CD180, ADAM17, BLVRB, ANKRD26, CCL22, AGO1,
BIRC6, CFDP1, CCDC149, ANKRD54, BRICD5, ABCG1, CCDC166, CDC7, BUB3, C1R, ADORA2A, XTBD1, CCDC126, FNDC10, ADAMTS2, BCL2, C6orf120, BYSL, ATP1A3, AFAP1L1, CD38, CDK11B, C5orf52, CCNB1, ATP1B2,
ALKBH5, CDH17, CENPU, TRAPPC14, ACAP2, CANT1, CD151, CD55, BRD1, CENPN, BCL10, BUD13, CABLES1, BTN1A1, ARMC8, CERS3, BMP8B, ACY3, ADAMTSL4, SELENOH, ATP5PO, CD44, MAJIN, ARPP19, AK8,
STUM, CEP44, ANKRD42, TCIM, FMC1, CFAP157, CFAP90, AATF, CD164, B3GALT6, ATP5PB, C11orf65, AP1G1, ACSS1, AARSD1, TLE5, ARFGAP2, AADAT, CADM4, APLP1, BCKDHA, BCL2L2, ADGRL3, AMT, BHLHE22,
CCDC6, BLCAP, ATP6V0B, NOCT, ACE, ABCB7, ACYP2, BTG3, ARHGEF1, BTF3, CFAP210, AFM, ANGEL1, AFG3L1P, TIMM29, ATG7, BCO2, ZFTA, ACAD8, CCDC17, RTRAF, CAMSAP2, C19orf44, CABP7, BCAP29,
CFL2, ABCB9, ANKHD1, CCDC47, ABCE1, CD74, APOD, CCDC141, BCOR, GPAT3, KYAT1, ARHGEF40, CCDC162P, ADIPOR1, ACTR5, CFAP410, BOLA2, LRMDA, BRPF1, AMD1, BARHL1, ATN1, ASPM, CDCA4, ARL16,
CGNL1, CAMTA1, CDK5RAP2, AKAP19, ARF3, CCDC28B, AUTS2, ASRGL1, CARNS1, ACBD6, CCDC14, ANKRD13A, CAD, AZGP1, BRAT1, CBFB, APLN, AMOTL2, CDAN1, CCDC40, ABCC3, HDHD5, CEP89, CD27, BBOF1,
CCDC15, BLOC1S5, AP1G2, ATP5F1B, C5AR2, ACSL4, BRAP, ALPK2, ARHGEF2, ACSF2, CDH26, BEST2, ANKRD50, BTBD10, AXIN2, ARL11, TSLIG2, ATP8B2, PIERCE1, CEP170B, ALS2CL, ERG28, AHI1, DRC2, BSDC1,
ACTL6B, CCDC138, AK4, CAGE1, ASB16, ATP6V1C2, CEBPD, ARPC5L, CDH24, APOB, ATXN3, C5orf34, CERS1, BMP4, AK5, TMEM273

Gene set: H3K4me1_small intestine_mm9_1
